Organism: Homo sapiens
Source: Harmonizome dataset HMDB Metabolites of Enzymes
Set type: metabolite
Association: protein-metabolite associations by manual literature curation
Measurement: association by literature curation

Genes (34):
MTTP, PNLIP, PNPLA4, PNLIPRP1, CETP, MOGAT1, APOA1, SLC27A1, APOA4, APOB, APOC3, LIPF, P4HB, MGLL, PLB1, CEL, DGAT2, CPT2, MOGAT3, PNLIPRP2, CPT1B, LIPA, DGAT1, APOA5, LPL,
CPT1A, LIPG, LIPE, CES1, APOE, CD36, LIPC, MOGAT2, PNPLA3

Gene list: TG(18:1(9Z)/20:2n6/18:3(9Z,12Z,15Z))
Link: http://www.hmdb.ca/metabolites/HMDB50054
